# anatomical structure formation involved in morphogenesis

Organism: Drosophila melanogaster
Source: Gene Ontology annotations
Aspect: biological process
Further genes annotated only to more specific terms: 508
Evidence codes: IEA electronic annotation

The developmental process pertaining to the initial formation of an anatomical structure from unspecified parts. This process begins with the specific processes that contribute to the appearance of the discrete structure and ends when the structural rudiment is recognizable. An anatomical structure is any biological entity that occupies space and is distinguished from its surroundings. Anatomical structures can be macroscopic such as a carpel, or microscopic such as an acrosome.

Genes annotated directly: involved in, IEA (24):
ara, btl, Moe, Pxt, Act57B, Act87E, cysu, Act79B, cd, Delta, vis, htl, achi, Src64B, Mer, salm, Act5C, CG11617, exd, CG42331, Act42A, Act88F, hth, so

Identifier: GO:0048646
Synonyms: formation of an anatomical structure involved in morphogenesis
Parent terms: is a developmental process; part of anatomical structure morphogenesis
Child terms with annotated genes: formation of primary germ layer (31); heart rudiment formation (1); germarium-derived egg chamber formation (103); cellularization (119); ventral furrow formation (19); cephalic furrow formation (2); amnioserosa formation (8); cellular component assembly involved in morphogenesis (152); central nervous system formation (10); eggshell formation (59); tube formation (46); tracheal pit formation in open tracheal system (10); dorsal appendage formation (54); chorion micropyle formation (4); animal organ formation (41); formation of anatomical boundary (48); ectodermal placode formation (4)
